Organism: Danio rerio
Source: FishEnrichr library Phenotype GeneRIF
Set type: genes linked to the term through PubMed papers that mention both

Genes (10):
acvr2aa, acvr2ba, creb3l2, cyp26b1, fgf3, gcm2, kat6a, myf5, nfixa, pth1a

Set: pharyngeal arch 4 skeleton
